# garp

Organism: Homo sapiens
Source: Harmonizome dataset GeneRIF Biological Term Annotations
Set type: biological term
Association: gene-biological term associations from literature-supported statements describing functions of genes
Measurement: association by literature curation

Genes (7):
FOXP3, LGALS3, LGMN, LRRC32, MIR142, TGFB1, VPS54
